# small forestomach

Organism: Mus musculus
Source: Mouse Genome Informatics, Mammalian Phenotype annotations of single-gene genotypes

reduced size of the distinct rodent non-glandular region of the stomach which is demarcated from the glandular stomach by the limiting ridge (margo plicatus)

Genes whose perturbation gives this phenotype (1):
- Tes (testin LIM domain protein): Tes<tm1Cro>/Tes<tm1Cro> PMID:16033868; Tes<tm1Cro>/Tes<+> PMID:16033868

Identifier: MP:0013576
Synonyms: decreased non-glandular stomach size; reduced forstomach size; reduced non-glandular stomach size; small anterior stomach; small antrum cardiacum; small non-glandular stomach
Parent terms: is a abnormal forestomach morphology
